Proteins Involved in Hirschsprung Disease
Homo sapiens, Enrichr library Elsevier Pathway Collection

Set type: genes taking part in a curated pathway
Resource: http://www.transgene.ru/disease-pathways/

Genes (23):
GFRA1, SHH, BCL2L1, GDNF, ZEB2, DCX, RET, EDN3, GSTP1, HOXB5, ARNT2, SOX10, HAND2, GSTT1, SIM2, L1CAM, ITGB1, ECE1, PHOX2B, SOX9, NCAM1, NRG1, EDNRB
